# hsa circ 0055625

Organism: Homo sapiens
Source: miEAA, NPInter mature

microRNAs (1):
hsa-miR-106b-3p
